Gene list: kcnj11
Species: Homo sapiens
Database: Harmonizome dataset GeneRIF Biological Term Annotations
Description: potassium channel, inwardly rectifying subfamily J, member 11. Potassium channels are present in most mammalian cells, where they participate in a wide range of physiologic responses. The protein encoded by this gene is an integral membrane protein and inward-rectifier type potassium channel. The encoded protein, which has a greater tendency to allow potassium to flow into a cell rather than out of a cell, is controlled by G-proteins and is found associated with the sulfonylurea receptor SUR. Mutations in this gene are a cause of familial persistent hyperinsulinemic hypoglycemia of infancy (PHHI), an autosomal recessive disorder characterized by unregulated insulin secretion. Defects in this gene may also contribute to autosomal dominant non-insulin-dependent diabetes mellitus type II (NIDDM), transient neonatal diabetes mellitus type 3 (TNDM3), and permanent neonatal diabetes mellitus (PNDM). Multiple alternatively spliced transcript variants that encode different protein isoforms have been described for this gene. [provided by RefSeq, Oct 2009] (NCBI Entrez Gene Database, 3767)
Set type: biological term
Association: gene-biological term associations from literature-supported statements describing functions of genes
Measurement: association by literature curation

Genes (17):
- CDKAL1 (CDKAL1 threonylcarbamoyladenosine tRNA methylthiotransferase)
- CDKN2B (cyclin dependent kinase inhibitor 2B)
- PPARG (peroxisome proliferator activated receptor gamma)
- KCNJ11 (potassium inwardly rectifying channel subfamily J member 11)
- TCF7L2 (transcription factor 7 like 2)
- ABCC8 (ATP binding cassette subfamily C member 8)
- KIF11 (kinesin family member 11)
- SLC30A8 (solute carrier family 30 member 8)
- CDKN2A (cyclin dependent kinase inhibitor 2A)
- GCK (glucokinase)
- KCNJ8 (potassium inwardly rectifying channel subfamily J member 8)
- HHEX (hematopoietically expressed homeobox)
- INS (insulin)
- CYP2C9 (cytochrome P450 family 2 subfamily C member 9)
- IGFBP2 (insulin like growth factor binding protein 2)
- IDE (insulin degrading enzyme)
- FTO (FTO alpha-ketoglutarate dependent dioxygenase)
